Cell type: Osteoblast, Bone marrow, Myeloma
Species: Homo sapiens
Database: CellMarker 2.0
Cell Ontology: CL:0000062
Papers: Myeloma plasma cells alter the bone marrow microenvironment by stimulating the proliferation of mesenchymal stromal cells. Haematologica 2013 (PMID 23935020)
Tissue: Bone marrow
Condition: Myeloma

Marker genes (1):
- Alkaline phosphatase: experiment (PMID 23935020)
